Disease: congenital diarrhea
Species: Homo sapiens
Database: Alliance of Genome Resources disease annotations
Description: A diarrhea that is characterized by frequent loose or liquid bowel movements where the disease is present from birth.
Identifier: DOID:0060774
Parent terms: is a physical disorder; is a diarrhea
Child terms with annotated genes: congenital secretory chloride diarrhea 1 (1); microvillus inclusion disease (3); congenital diarrhea 5 with tufting enteropathy (1); congenital secretory sodium diarrhea 8 (1); congenital diarrhea 7 with exudative enteropathy (1); congenital malabsorptive diarrhea 4 (1); congenital diarrhea 6 (1); congenital secretory sodium diarrhea 3 (1)
Evidence codes: IAGP association of genotype and phenotype; IEA electronic annotation

Associated genes (2):
- GRWD1 (glutamate rich WD repeat containing 1): implicated via orthology, IEA based on grwd1 (Dre) | implicated, IAGP
- MON1A (MON1 vesicular trafficking associated A): implicated via orthology, IEA based on mon1a (Dre)

Associated genes: implicated, IAGP (6):
PLVAP, ACSL5, WNT2B, PERCC1, MYO1A, STX3

Further genes annotated to more specific terms (10):
CDC42, DGAT1, EPCAM, GUCY2C, MYO5A, MYO5B, NEUROG3, SLC26A3, SLC9A3, SPINT2
